Kinase: STK26 (serine/threonine kinase 26)
Species: Homo sapiens
Database: PTMsigDB
Category: kinase substrate sites from in vitro kinase-to-phosphosite screens

Substrates and sites (111):
- ACTL6A (actin like 6A): S191
- ACTN1 (actinin alpha 1): T424
- ACTN4 (actinin alpha 4): T69
- ALDOA (aldolase, fructose-bisphosphate A): T119
- ANXA2 (annexin A2): S26; T163; T3
- ANXA5 (annexin A5): S116; T8; T111
- ATP5F1A (ATP synthase F1 subunit alpha): S176
- ATXN2 (ataxin 2): S508
- CAPZB (capping actin protein of muscle Z-line subunit beta): T186
- CARS1 (cysteinyl-tRNA synthetase 1): S117
- CAT (catalase): S517; T511
- CCT3 (chaperonin containing TCP1 subunit 3): T421
- CCT5 (chaperonin containing TCP1 subunit 5): S51
- CDK7 (cyclin dependent kinase 7): S164; T170
- CRK (CRK proto-oncogene, adaptor protein): S41
- CRKL (CRK like proto-oncogene, adaptor protein): S42
- CSDE1 (cold shock domain containing E1): T761
- CTNND1 (catenin delta 1): S230
- CTTN (cortactin): S117
- DDX46 (DEAD-box helicase 46): T890
- DNAJC9 (DnaJ heat shock protein family (Hsp40) member C9): S215
- DNM1L (dynamin 1L): S44
- DYNLRB1 (dynein light chain roadblock-type 1): T67; T56
- EEF1B2 (eukaryotic translation elongation factor 1 beta 2): S175
- EEF1D (eukaryotic translation elongation factor 1 delta): S162
- EIF2S3 (eukaryotic translation initiation factor 2 subunit gamma): T21; T41
- EIF3J (eukaryotic translation initiation factor 3 subunit J): T33
- ENO1 (enolase 1): T100
- FXR2 (FMR1 autosomal homolog 2): T610
- G3BP2 (G3BP stress granule assembly factor 2): T227
- GIGYF2 (GRB10 interacting GYF protein 2): S189
- GPI (glucose-6-phosphate isomerase): T250
- H2BC13 (H2B clustered histone 13): S39
- HERC2 (HECT and RLD domain containing E3 ubiquitin protein ligase 2): S2928
- HNRNPA1 (heterogeneous nuclear ribonucleoprotein A1): S158
- HNRNPA2B1 (heterogeneous nuclear ribonucleoprotein A2/B1): T140
- HNRNPH3 (heterogeneous nuclear ribonucleoprotein H3): S167
- HNRNPK (heterogeneous nuclear ribonucleoprotein K): S396
- HNRNPU (heterogeneous nuclear ribonucleoprotein U): S248; T535; T513
- HNRNPUL1 (heterogeneous nuclear ribonucleoprotein U like 1): S398
- HSP90AA1 (heat shock protein 90 alpha family class A member 1): S476; T109; T624
- HSP90AB1 (heat shock protein 90 alpha family class B member 1): T616; T637
- HSPD1 (heat shock protein family D (Hsp60) member 1): S67; T61
- HSPE1 (heat shock protein family E (Hsp10) member 1): T79
- INF2 (inverted formin 2): T1206
- KPNA2 (karyopherin subunit alpha 2): T73
- LARP1 (La ribonucleoprotein 1, translational regulator): S550
- LDHB (lactate dehydrogenase B): S303
- MCM4 (minichromosome maintenance complex component 4): T859
- MCRS1 (microspherule protein 1): S91
- MTA2 (metastasis associated 1 family member 2): T453
- MYH9 (myosin heavy chain 9): S1713; S1892
- NAGK (N-acetylglucosamine kinase): S76
- NAP1L1 (nucleosome assembly protein 1 like 1): T64
- NHSL3 (NHS like 3): S145; T139
- NME1 (NME/NM23 nucleoside diphosphate kinase 1): S99; T7
- NUCLEOLIN (nucleolin multifunctional protein): S595; T584; T464
- NUFIP2 (nuclear FMR1 interacting protein 2): S655
- OSTF1 (osteoclast stimulating factor 1): S202
- P0DN76: S7; T11
- PABPC1 (poly(A) binding protein cytoplasmic 1): T379
- PDCD4 (programmed cell death 4): S49
- PDIA6 (protein disulfide isomerase family A member 6): S227
- PGM2L1 (phosphoglucomutase 2 like 1): S175
- PPFIA1 (PPFI scaffold protein A1): T572
- PPP1R11 (protein phosphatase 1 regulatory inhibitor subunit 11): T75
- PPP1R13L (protein phosphatase 1 regulatory subunit 13 like): S134
- PSMD4 (proteasome 26S subunit ubiquitin receptor, non-ATPase 4): S358
- PTGES3 (prostaglandin E synthase 3): S85
- PTPN12 (protein tyrosine phosphatase non-receptor type 12): T454
- Q16637-4: T37
- RAC1 (Rac family small GTPase 1): T161
- RAN (RAN, member RAS oncogene family): T21
- RCC2 (regulator of chromosome condensation 2): T20
- RIC8A (RIC8 guanine nucleotide exchange factor A): T440
- RPL19 (ribosomal protein L19): S122; S13
- RPL31 (ribosomal protein L31): T119
- RPL35 (ribosomal protein L35): T59; T64
- RPL5 (ribosomal protein L5): S230; T177
- RPL8 (ribosomal protein L8): S14; T143
- RPS11 (ribosomal protein S11): S67; T6; T15
- RPS18 (ribosomal protein S18): S96
- RPS19 (ribosomal protein S19): S93
- RPS2 (ribosomal protein S2): T230
- RPS27 (ribosomal protein S27): S11
- RPS29 (ribosomal protein S29): S9
- RPS3 (ribosomal protein S3): S104
- RPS6 (ribosomal protein S6): S6; T10
- RPS9 (ribosomal protein S9): S160
- RUVBL2 (RuvB like AAA ATPase 2): T3; T7
- SART1 (spliceosome associated factor 1, recruiter of U4/U6.U5 tri-snRNP): T430
- SBF1 (SET binding factor 1): S1142; T1138
- SH2D4A (SH2 domain containing 4A): T313
- SMARCA4 (SWI/SNF related BAF chromatin remodeling complex subunit ATPase 4): S1349
- SRP14 (signal recognition particle 14): S25
- SRRM2 (serine/arginine repetitive matrix 2): T848
- SSB (small RNA binding exonuclease protection factor La): S325
- STK26 (serine/threonine kinase 26): S325; T328; T238; T178; T182
- SUMO2 (small ubiquitin like modifier 2): S28
- SYNCRIP (synaptotagmin binding cytoplasmic RNA interacting protein): T313
- THOC5 (THO complex subunit 5): S314
- THRAP3 (thyroid hormone receptor associated protein 3): S232
- TJP1 (tight junction protein 1): T1087
- TKT (transketolase): T342
- TMPO (thymopoietin): T137
- TPI1 (triosephosphate isomerase 1): T205
- TUFM (Tu translation elongation factor, mitochondrial): T107; T430; T433
- UBAP2L (ubiquitin associated protein 2 like): S845; S349; T350
- UBE2O (ubiquitin conjugating enzyme E2 O): S87; S89
- WDR26 (WD repeat domain 26): S123
- YWHAG (tyrosine 3-monooxygenase/tryptophan 5-monooxygenase activation protein gamma): T210
